# FOXA1 (forkhead box A1) (part 2 of 12)

Organism: Homo sapiens
Source: UniBind robust binding sites
Method: ChIP-seq peaks with a well-placed motif match, within 1000 bases of a transcription start site; from most of the collection's experiments

Genes with a site, most supported first, continued:
ENSG00000260971, ENSG00000286429, ZNF326, BCAS2, CIART, ENSG00000289041, PIP5K1A, CRCT1, ASH1L, ENSG00000289589, IKBKE, MTARC1, ENSG00000286231, ENSG00000229399, SNAP47, JMJD4, CTNNA3, ENSG00000252993, ENSG00000232805, RBP4, SLC25A28, ENSG00000260475, TALDO1, LINC02709, ENSG00000255427,
TUT1, ENSG00000255508, ENSG00000255200, KDM4D, TIMM8B, SDHD, ENSG00000255292, FXYD6, FXYD6-FXYD2, ARHGAP32, ZBTB44, ENSG00000244573, SINHCAF, RDH16, ENSG00000290896, BEST3, TCHP, LPAR6, RNASEH2B, DORIP1, ENSG00000258633, ZFP36L1, AL121768.1, ATG2B, LOC124903387,
PDCD6IPP2, TYRO3, ENSG00000259838, DUT, USP8, DENND4A, AC099518.6, BCL7C, ZFP90, KRABD2, RNU11-2P, PEMT, AKAP10, KSR1, AC022706.1, CCDC43, ENSG00000279879, MBTD1, SSTR2, ENSG00000264860, TTYH2, SNHG20, PGS1, BAHCC1, AP000894.4,
RIOK3, MAPRE2, UQCR11, ENSG00000267059, FBXL12, RFX1, AC022098.4, PAFAH1B3, SLC1A5, AC011450.1, AP2A1, ZSCAN5A-AS1, ENSG00000229550, CMPK2, AC009486.2, ASXL2, IFT172, FOSL2-AS1, PPP1CB, LOC105369167, DPP4, NUP35, ATIC, SP140L, AGAP1-IT1,
DSTN, FOXA2, ENSG00000237555, C2CD2, PRAME, PRAME-AS, MPST, TST, FP325332.1, TUBGCP6, ENSG00000288871, PRKCD, MAGI1, ZBTB11, ZBTB11-AS1, NFKBIZ, PHLDB2, ENSG00000288868, GOLGB1, NME9, LEKR1, PLD1, LINC00501, LSG1, ENSG00000279859,
NCAPG, SEPSECS, ENSG00000281501, AC093689.1, BLTP1, GALNT7, ANKRD37, DAB2, ENSG00000289699, AC093277.1, NR2F1, RN7SKP68, SPDL1, HIVEP1, KIAA0319, ENSG00000220758, SLC44A4, EHMT2-AS1, RNU7-65P, RPL35P3, PREP, ENSG00000286084, AL050331.2, ENSG00000286452, PACRG,
PRKN, CREB5, TP53TG1, ENSG00000273623, ENSG00000276185, BET1, BCAP29, ENSG00000275359, ENSG00000277583, SLC13A1, ENSG00000289434, LOC728743, CHPF2, CHRNA2, ENSG00000287959, LINC02984, ATP6V1H, LOC124902076, ENSG00000270682, RGS22, LOC101927245, DEPTOR, MYC, PLAA, GALT,
ENSG00000258728, PTAR1, SPTLC1, ST6GALNAC6-1, NPDC1, ENSG00000169084, ZBED1, RPGR, BMI1P1, FCF1P4, PHACTR4, TMEM53, ARMH1, H2BC21, FLG-AS1, LINC01354, ENSG00000272865, RNU6-999P, LOC105376380, ENSG00000273767, AL731577.1, TUBGCP2, ZNF511, BMAL1, ENSG00000290083,
CCDC86, PPP6R3, ARHGEF17, AP002755.1, LOC374443, MANSC1, AC022509.4, GXYLT1, DNAJC22, CEP83, CDK17, WASHC3, PSMD9, ENSG00000256950, AC069503.4, LINC00365, ENSG00000233672, DHRS7, RIOX1, STON2, AL049775.3, EFCAB11, ENSG00000259053, AL390254.1, ENSG00000259088,
GPR176, CATSPER2P1, RNF111, ENSG00000260657, ZSCAN2, ZC3H7A, ENSG00000262097, LOC100130602, AC007496.1, SLC7A6, ATP1B2, NT5M, PIGS, TAOK1, MIR4523, NR1D1, ANKRD40, MTMR4, LOC124904154, RNU1-108P, ENSG00000288605, MGC16275, NUP85, TK1, AFMID,
GNAL, AC007996.1, ENSG00000265888, ZNF397, TCF4, RNU6-742P, ZNF532, AC011471.2, INSR, UBL5, ICAM4-AS1, ICAM5, ICAM3, RAVER1, AC114271.1, GCDH, PRR19, IL4I1, ATF5, NUP62, ZNF615, ZNF587B, LTBP1, ENSG00000227028, SLC3A1,
PUS10, PEX13, LINC02579, ATOH8, LINC01849, PLEKHB2, ARL5A, NOSTRIN, ANO7, NRSN2, MCTS2, DSCAM-AS1, FAM3B, BIK, CHCHD4, TMEM43, THRB, ACVR2B, PDZRN3-AS1, AC020651.2, ENSG00000239828, COPG1, ESYT3, IQCJ-SCHIP1, LINC02067,
GPR160, TNK2, UBXN7, S100P, DCAF16, ENSG00000290407, FAM47E, FAM47E-STBD1, ENSG00000248926, STPG2, ENSG00000251437, LEF1, LEF1-AS1, ETFDH, C4orf46, CLCN3, SAP30-DT, SORBS2, OTULINL, LIFR-AS1, ENSG00000289540, AC093523.1, ENSG00000278905, EPB41L4A-AS3, ENSG00000250678,
MAT2B, DUSP1, FAM8A1, LOC105374971, RNF39, RNY4P10, SLC39A7, RXRB, DNAH8, EPB41L2, LINC03002, IL20RA, SF3B5, LOC124901426, USP42, ENSG00000244167, RUNDC3B, GPR85, NDUFA5, AF287957.1, ENSG00000253670, AC103769.1, RPL7, STAU2, ZFHX4,
LOC100420845, AC090753.1, LINC02964, LINC02055, KANK1, RFX3, ENSG00000288963, ZNF169, ZNF510, RAD23B, PLS3-AS1, OCRL, CAMTA1, ENSG00000288982, WDTC1, VAV3, AHCYL1, CSDE1, ARNT, MINDY1, PRUNE1, SPATA46, POGK, SRP14P4, FASLG,
AC096631.1, C4BPA, ENSG00000229016, ITPKB, CDC42BPA, AL160408.2, SEPHS1, ENSG00000289585, MSMB, IFIT2, ALDH18A1, ABCC2, EIF3A, ENSG00000289126, CTSD, AC068580.1, ENSG00000250644, MIR3973, LINC02739, MRPL49, FAU, MALAT1, CARNS1, ENSG00000255786, RNU6-952P,
CASP4, RNF214, SC5D, C12orf57, U47924.2, KLRF2, LINC01559, KRT89P, TSFM, PLEKHG7, TPCN1, RNF10, ENSG00000256044, ENSG00000223458, ENSG00000284809, PNP, TRAV12-2, VCPKMT, CNIH1, DLGAP5, ENSG00000289626, ENSG00000243225, AL049775.2, BDKRB2, ENSG00000258691,
TJP1, ENSG00000280362, ENSG00000259750, TPM1, ENSG00000230428, LYRM1, SRCAP, SRCAP-AS1, AKTIP, ENSG00000288753, CMTR2, AC025280.3, AC015908.2, ENSG00000289964, ENSG00000154874, ENSG00000291090, NOS2, ATAD5, ENSG00000264458, SEPTIN4-AS1, ENSG00000289147, ENSG00000267653, ENSG00000267624, LOC101927879, ENSG00000264340,
CHAF1A, MIR7-3HG, TPM4, GARRE1, HNRNPUL1, ZNF888, ENSG00000269646, ZNF547, TRAPPC2B, ENSG00000268133, ENSG00000268750, ZSCAN22, LOC105372480, SNORA80B, ODC1, LINC00570, AC007880.1, ENSG00000283586, RTKN, MIR3679, DARS1-AS1, NR4A2, ENSG00000237298, NDUFS1, EEF1B2,
MIR1302-4, AL117332.1, NCOA5, ENSG00000184012, UFD1, GUCD1, Z93930.2, ENSG00000287236, PPARG, ENSG00000228242, ENSG00000290044, CCDC66, DNAH12, ACOX2, PRICKLE2, CADM2, CD47, ATP2C1, CP, MINDY4B, MBNL1-AS1, DHX36, AC080013.3, TBL1XR1, AC012081.1,
SLC26A1, STIM2, STIM2-AS1, LINC02265, UGT2B10, CCNI, ENSG00000289496, ENSG00000284968, ADH1C, ENSG00000283355, ENSG00000289197, LINC02221, LOC100533667, DHX29, SLC38A9, ERCC8, NDUFAF2, ENSG00000215006, LOC124901013, MEF2C, COMMD10, ENSG00000271918, LINC02240, ZCCHC10, ENSG00000287054,
ENSG00000234261, BTN2A2, H4C11, LEMD2, ENSG00000233797, RNU6-253P, NHSL1, CNKSR3, LOC101928868, CHST12, ENSG00000289042, METTL27, FGL2, HYAL4, LUC7L2, DLC1, HR, EXT1, EXOSC4, AC109322.1, MIR6847, ENSG00000290230, ENSG00000232104, ENSG00000288876, BAG1,
CHMP5, RUSC2, LOC112268032, PHF19, RALGDS, ACE2, RNU1-142P, ENSG00000289245, SLC25A53, MTHFR, MFN2, AL096840.2, STMN1, SNORA73A, PTBP2, RNVU1-8, F11R, SNORA63, AL078645.1, LINC01036, LOC105371689, ABCB10, ENSG00000288760, LINC01132, CHRM3-AS2,
ENSG00000289055, HMGB1P7, PARD3, REEP3, TM9SF3, DNMBP-AS1, LOC107984273, SEC23IP, ATE1, FSHB, TCP11L1, LRRC55, LIPT2, LIPT2-AS1, BIRC2, ENSG00000288833, ENSG00000255286, REXO2, DRC12, ENSG00000271500, ING4, AC125494.1, LRP6, AEBP2, PTPRB,
FAABTP, RNU4-41P, ERP29, DDX54, RITA1, ENSG00000280580, GAPDHP22, MIR623, AL121820.2, ANKRD9, AC022613.2, CDAN1, ENSG00000246283, ENSG00000179362, LOC124900354, RPLP1, AC048383.1, ENSG00000260173, ENSG00000259562, AC012291.2, SEMA4B, AC012409.4, ARRDC4, ENSG00000262801, TBC1D10B,
KAT8, AC135050.5, SLC38A7, PSKH1, ENSG00000279340, SLC2A4, LOC101927018, RPS17P3, SNX11, AC005972.3, DDX5, LINC00469, ANKRD12, TTC39C, DYM, AC068473.5, CTDP1, CTDP1-DT, SHC2, MED16, RNU6-9, ZNF559, ZNF559-ZNF177, KRI1, SPC24,
ZNF799, ENSG00000268744, AKAP8L, ENSG00000288731, ENSG00000289246, ZNF790-AS1, AC243960.3, ENSG00000289298, ENSG00000269014, NPAS1, LOC124907725, ENSG00000289136, AC013267.2, ERLEC1, ENSG00000115239, ENSG00000232046, LOC102724482, RNU2-63P, LOC105374852, RND3, UPP2-IT1, CD302, AC009961.4, NFE2L2, PIKFYVE,
DEFB132, ENSG00000289955, SLC24A3-AS1, NAA20, XRN2, ENSG00000168746, RPSAP64, SNORA62, ENSG00000289511, MTMR3, LINC02925, LINC00898, EPIC1, ENSG00000275981, SLC6A6, ENSG00000228791, ZNF621, THOC7, RMP64, NEPRO-AS1, ZBTB20-AS4, TOPBP1, ENSG00000291042, GPR171, ENSG00000238755,
TNIK, ENSG00000279673, LINC02052, TP63, PIGX, TBC1D14, UGT2B28, LOC105377329, NDUFC1, MGST2, GAB1, AC027335.1, LINC01331, LOC124900193, DIAPH1, AC008703.1, ENSG00000223908, GRK6, MIR4638, ATXN1, ENSG00000229931, ENSG00000286885, RNF144B, H2BC17, H2AC17,
ABCF1, ENSG00000290047, SRSF3, LOC124901405, GINM1, ICA1, NXPH1, ETV1, CHN2, POLM, TMEM243, TECPR1, POP7, PSMC2, ENSG00000235354, LOC105375483, ENSG00000273297, TCAF1, THAP1, ARFGEF1, ARFGEF1-DT, RPL19P14, UBR5, MIR1204, PTK2,
FOCAD, ENSG00000232983, HINT2, PABIR1, TRPM6, RFK, AUH, CTSV, NR4A3, RN7SL144P, WDR44, EOLA1, ENSG00000241489, EOLA1-DT, ENSG00000234620, RBBP4, TSLIG1, RNU5D-1, DYNLT4, ENSG00000290041, EFCAB14, AL391844.1, RNU6-1177P, AL513166.1, MSTO1,
ARHGEF11, AL031726.2, TMEM183A, UTP25, MIR4428, ZBTB18, CATSPERE, ASB13, LOC105376387, SKIDA1, DNAJC1, EPC1, EGR2, RN7SKP202, MRPS16, ENSG00000227540, RNU6-325P, STAMBPL1, LIPA, BLNK, TRIM5, SWAP70, OR5M1, AP003064.2, BSCL2,
MARK2, FCHSD2, SYTL2, ARHGEF12, RNU4-86P, DCPS, ENSG00000255369, GLB1L3, LINC00940, BCL2L14, CDKN1B, DENND5B-AS1, ENSG00000276058, KIF21A, LMBR1L, KRT4, RBMS2, MIRLET7IHG, CRY1, MED13L, COQ5, LOC128071547, LINC00939, LNX2, FOXO1,
AL359880.1, MIR759, RPS29, RN7SL2, ENSG00000282885, AL627171.1, PYGL, PSMA3, HIF1A, SNAPC1, SRSF5, AL691403.2, PDCD6IPP1, ZNF770, AC113146.1, GALK2, ENSG00000259477, USP3, ENSG00000243568, RCCD1, ENSG00000258384, LINC02251, BICDL2, AC096996.3, LINC02168,
AC003688.2, CNTROB, RPL26, ENSG00000263809, ENSG00000288750, LOC124903956, ENSG00000264031, RHOT1, LNCMB1, RNA5SP442, ENSG00000267658, UTP18, RNU6-1158P, RAD51C, TEX14, IGBP1C, EEF1DP7, AC024361.1, LINC01925, RNU7-25P, AP006219.2, ENSG00000263748, AQP4-AS1, LOC105372126, CCDC102B,
ENSG00000266256, TPGS1, ENSG00000266933, RPL36, HSD11B1L, MICOS13, AC011472.3, UBA2, SELENOW, ZNF761, TPM3P9, SULT6B1, CEBPZOS, ENSG00000285925, AC009229.2, BAZ2B-AS1, AGXT, AL050403.2, SLPI, SLC2A10, MYT1, AJ009632.2, CDC45, AL121672.1, SETD5,
NGLY1, ZNF860, ENSG00000273356, ERC2-IT1, LINC02029, LINC00881, ENSG00000289409, LOC102724479, HRGP1, TMEM128, ENSG00000289032, AC097382.3, CCDC149, LOC105377261, UGT2B4, AMTN, ALB, PPM1K, PPM1K-DT, PLK4, TRIM2, AC099343.4, ENSG00000279698, AC010387.1, C9,
ENSG00000229666, ENSG00000285605, LARS1, ENSG00000250407, MYOZ3, FARS2-AS1, ENSG00000285219, LINC02522, E2F3, H2BC15, H2AC15, BRD2, CLIC5, ME1, MIR2113HG, EEF1A1P36, PDE7B-AS1, BCLAF1, ULBP1, AC073957.1, WIPI2, AC005154.4, INMT, INMT-MINDY4, KBTBD2,
SERPINE1, LOC105375440, MIR3666, TRIM24, FMC1, FMC1-LUC7L2, ENSG00000280453, REEP4, ENSG00000286837, ENSG00000270980, AC068389.1, CRISPLD1, WWP1, UQCRB, UQCRB-AS1, ENSG00000253196, RCL1, FBXO10, CLCN4, FOXO4, MIR374A, PLAC1, ENSG00000224311, SNORA73B, TAF12,
DNALI1, ENSG00000237749, LOC124904721, ZFYVE9, USP1, SAMD13, SLC71A1, ENSG00000288826, CIMAP3, ENSG00000227179, OTUD7B, PSMB4, CRTC2, ENSG00000228917, TOMM40L, MIR5187, AL096803.4, LINC00862, KIF14, IARS2, MARK1, LOC102723834, KLF6, AC025822.2, ENSG00000227121,
ENSG00000213025, RN7SL284P, ENSG00000221042, BTRC, GBF1, C10orf95-AS1, OR55B1P, MADD-AS1, AP000781.1, SCGB2A1, NXF1, MRPL11, EMSY-DT, ENSG00000279454, TRPC6, KIAA1191P2, ENSG00000270868, BIRC3, DIXDC1, HYOU1, ENSG00000274197, ENSG00000202187, SCAF11, ENSG00000289510, APPL2,
ASCL4, HNF1A-AS1, AACS, AC138466.1, LINC02361, STARD13, SPART-AS1, SPART, RFXAP, ENSG00000215483, RBM26, RBM26-AS1, ENSG00000270632, ARHGEF7, LRR1, EIF1AXP2, FOXN3, POLR2M, SENP8, FAM219B, AC105137.2, LOC101929408, ENSG00000259375, LUNAR1, FBRS,
ENSG00000260782, AC027682.6, WWOX-AS1, ARLNC1, CRK, WRAP53, TP53, PMP22, ENSG00000290544, USP22, AC132825.3, DHRS13, TMEM98, JUP, HOXB7, MAP2K6, TMC6, LOC124900399, AC145207.2, NARF, NARF-AS2, AP005120.1, PCAT18, AC091151.5, ATP5F1A,
HAUS1, LINC01909, RFX2, ENSG00000269145, ENSG00000275201, AC008798.2, AC002511.1, COQ8B, CEACAM16-AS1, LMTK3, GYS1, RUVBL2, TMC4, ZNF579, ZNF329, AC092687.2, FLJ33534, CIMIP5, MEMO1, PPP3R1, CD8A, SMPD4BP, MZT2A, DARS1, QTMAN,
AC013731.1, NDUFB3, HYCC2, ACKR3, THAP4, AL121759.2, TOMM34, DPM1, EDN3, LINC00189, AL022313.2, SELENOO, TRABD-AS1, OXSM, OSBPL10, MYRIP, ENSG00000242741, STX19, ENSG00000176243, ENSG00000239280, BFSP2-AS1, DIPK2A, TRIM59-IFT80, AC092941.1, AC092941.2,
ENSG00000214145, TMEM44, XXYLT1, ENSG00000249673, AC093677.2, PRKG2, PDLIM5, BANK1, NFKB1, SLC9B2, NOCT, ENSG00000290022, ENSG00000288637, CASP3, RNU6-923P, LIFR, MIR3650, AC091987.1, ENSG00000251583, ENSG00000253852, ATOX1, MIR378H, ENSG00000285865, ENSG00000289981, H2AC8,
ENSG00000224157, HCG15, CLIC1, MSH5, MSH5-SAPCD1, AL645941.1, GSTA5, ENSG00000289911, ENSG00000289198, AL023693.1, CCDC170, RPS6KA2, FAM120B, LINC03007, ENSG00000244480, TMEM248, HEPACAM2, ENSG00000230192, PIP, PCM1, NAT1, KCTD9, ENSG00000253702, SDR16C5, ENSG00000245330,
LOC101927657, LOC124902108, SHB, TAL2, RABGAP1, ENSG00000286718, AL157938.2, NELFB, ENSG00000289127, RTL9, ENSG00000179101, MBNL3, ENSG00000232912, NBPF3, CDC42, CNR2, TRIM62, AC099788.1, LINC01767, JUN, ODF2L, SELENOF, ARHGAP29-AS1, TLCD4, B3GALT2,
CAMSAP2, ENSG00000283952, LOC101927164, SLC35F3, LOC124904553, ENSG00000288755, AC022535.3, ENSG00000270111, ENSG00000289328, ODAD2, MTPAP, KIFBP, ZNF503-AS1, IFIT5, GOLGA7B, GOLGA7B-DT, EDRF1-DT, DOCK1, TMEM41B, SOX6, WDR74, AP000769.2, ENSG00000290026, AP000879.2, RNF121,
XNDC1N, XNDC1N-ZNF705EP-ALG1L9P, AAMDC, ANKRD42, FZD4, FZD4-DT, LOC100420680, CEP57, ATM, ENSG00000240121, FOXM1, RHNO1, ENSG00000277705, PLEKHA5, AC012038.1, ENSG00000289046, SLC38A2-AS1, ENSG00000257848, R3HDM2, RNU6ATAC42P, AC079030.1, ENSG00000258271, ENSG00000178882, RNU6-59P, PAN3,
ENSG00000235957, OBI1, RAB20, ENSG00000273586, AL133372.2, KLHL28, ENSG00000271484, AC005280.1, ENSG00000259023, TSLIG3B, GPR176-DT, ENSG00000259354, ENSG00000259498, LINC01169, DNAJA4, MIR548AP, JPT2, ZNF213-AS1, CARHSP1, USP31, GGA2, CLN3, ENSG00000261832, AC116348.3, ENSG00000279621,
ZNRF1, TCF25, TOP2A, KRT13, DLX4, MARCHF10, CPSF4L, RPL38, CBX2, RPTOR, AP005242.3, ENSG00000279221, RAB3D, TMEM205, LSM4, UBA52, DPY19L3, HNRNPL, ENSG00000269519, SERTAD3, GFY, AC010327.5, AC010327.7, ENSG00000242136, E2F6,
MAPRE3, MAPRE3-AS1, LINC01913, EPCAM, ENSG00000234690, ENSG00000233723, USP34, USP34-DT, RN7SL211P, PPP3R1-AS1, LINC01816, CRACDL, LOC105373757, ENSG00000227241, ORMDL1, PMS1, SPATS2L, ENSG00000279015, SCYGR5, LOC102606466, AL133331.1, ENSG00000279322, ENSG00000289895, VAPB, AP001172.2,
AP000692.2, AP001625.2, ITGB2, CECR2, LOC124900481, LARGE1, LARGE1-AS1, MIR4790, SCAP, EIF4E3, GXYLT2, BBX, MBD4, IFT122, PPP2R3A, GOLIM4, DNAJB11, TBCCD1, BCL6-AS1, RPL35A, EVC2, EVC, CLNK, CENPC, TMPRSS11F,
UGT2B26P, ANKRD17, MIR3684, ARHGEF38, ENSG00000250522, ENSG00000248785, MCCC2, AC026780.1, AC008522.1, AC008494.3, PGGT1B, SEMA6A-AS1, ENSG00000283782, SMAD5-AS1, TMCO6, PCDHGA6, FBXW11, LINC01485, LOC105374910, AL139807.1, ENSG00000233848, ITPR3, ZFAND3-DT, ENPP5, ENSG00000231533,
TBX18, ENSG00000218173, PRDM1, ENSG00000289020, PDSS2, ASF1A, SERINC1, ENSG00000279114, SMLR1, ENSG00000223039, RGS17, TFB1M, AL596442.2, AC004895.1, FKBP14, INHBA, OGDH, SEC61G, LINC02848, AC092634.4, DUS4L, COG5, DUS4L-BCAP29, RBM28, RNU7-27P,
TRPC6P8, DENND2A, LOC124901859, RBM33, RBM33-DT, AC009403.2, AC006357.1, RHOBTB2-AS1, CDCA2, CLU, RBPMS, AC067838.1, AC124067.4, SLC20A2, PEX2, ENSG00000288756, RMDN1, FBXO32, ZNF623, VPS13A-AS1, ISCA1, ARAF, CHIC1, MAP2K4P1, BCAP31,
AL357140.4, RNF186, RNF186-AS1, NR0B2, EYA3, SNHG3, ENSG00000229388, PTPRU, AL136115.2, TMEM39B, ENSG00000290102, TTC39A-AS1, BTF3L4, TUT4, MYSM1, RNU6-161P, CTBS, PKN2-AS1, RNVU1-2, MIR6077, THBS3-AS1, CLK2, ENSG00000227177, ENSG00000232296, RASSF5,
ESRRG, ENSG00000224407, LOC105373223, KMO, AL355474.1, ACTA2-AS1, TACC2, C10orf143, STIM1, MIR4687, ENSG00000254583, ENSG00000255265, VPS51, ENSG00000256098, RSF1, POGLUT3, COLCA1, SIDT2, RPL34P21, SLC6A12, CCDC77, ENSG00000256904, TAS2R13, GPRC5D-AS1, SPX,
LINC02387, AC008121.2, PPFIA2-AS2, MIR4495, TTC41P, HSP90B1, VHRT, AC073575.2, SRSF9, HIP1R, LINC02826, ENSG00000280217, AC137590.2, EP400P1, ENSG00000275294, RPL21, ENSG00000234772, ENSG00000261485, NAA16, AL139801.1, UTP14C, SUGT1-DT, SUGT1, LINC00550, AL354741.1,
LIG4, BMP4, PSMA3-AS1, PPP2R5E, ENSG00000261242, ENSG00000259078, SNW1, SLIRP-OT1, AL355102.3, MGA, JMJD7-PLA2G4B, JMJD7, AC020659.2, RNU5A-1, MAN2C1, ENSG00000260274, TMEM266, CRAMP1, ZNF213, CREBBP, SMG1, ENSG00000260352, NFATC3, AC020978.6, AARS1,
ADAMTS18, YBX2, NDEL1, ENSG00000225442, AC015936.2, KAT7, LOC101927253, TOB1, SPAG9, RNVU1-34, H3P42, BRIP1, MTNAP1, MIR3678, ENSG00000262001, AC012588.1, SOCS6, RTBDN, CYP4F11, SCGB2B2, ZNF302, ENSG00000279329, ZNF30, ENSG00000270876, RBM42,
TIMM50, SACK1E, AC006116.9, ID2, ENSG00000235911, NDUFAF7, CEBPZ, MSH6, AC092839.2, ATP6V1B1, NCK2, ENSG00000227992, LINC01101, ENSG00000204399, ENSG00000228098, KCNJ3, AC061961.1, RN7SL423P, GTF3C3, PNKD, AC093843.2, ASMER1, LINC01687, ENSG00000223488, MORC3,
LSS, MICALL1, MCHR1, TYMP, AC093496.1, ITGA9, SLC25A38, RPSA, QRICH1, ENSG00000290315, PDZRN3, CGGBP1, PROS1, PARLP1, BTNL12P, TMCC1, ENSG00000251614, GK5, SI, RPL7L1P8, MCCC1, OPA1, EEF1A1P23, DRC9, PPARGC1A,
SMIM14, SMIM14-DT, OCIAD1, RNU6-652P, RNU6-197P, TMPRSS11B, SCPPPQ1, DMP1-AS1, HERC5, METAP1, H2AZ1, ENSG00000280352, SCOC, FHIP1A, FBXO8, CEP44, LINC01093, LRP2BP, AC026785.3, TTC33, GPX8, SREK1IP1, CWC27, TBCA, AC018752.1,
ENSG00000274934, ENSG00000275646, ENSG00000277524, IGIP, SH3RF2, ZBED8, ZNF354B, ENSG00000285216, H4C2, H3C4, H3C6, BRPF3, ENSG00000219163, CNR1, FAXC, ENSG00000287820, DCPH1, RMND1, MIR3939, CCR6, AC093627.7, TMEM184A, SEPTIN7, SEC61G-DT, AC003991.1,
SRPK2, ENSG00000290116, IMMP2L, ST7-OT4, AASS, ENSG00000234418, ENSG00000186676, STMP1, NDUFB10P2, CTSB, KIF13B, AC111149.2, RNU6-1300P, PCAT2, CASC11, MAMDC2-AS1, ABL1, AL158141.1, LOC107985101, EIF4G3, NUDC, AL353622.2, AL035416.1, SERBP1, DNAJB4,
AC103591.3, ENSG00000230434, CFAP276, ELAPOR1, VANGL1, HMGCS2, CA14, FALEC, KLHL20, OVAAL, NIBAN1, TPR, DSTYK, LOC124904503, SLC30A1, AL358176.4, BEND7, RNU6-306P, MKX, NRP1, ZFAND4, DKK1, PRKG1-AS1, HNRNPH3, MICU1,
MCU, TNKS2, TNKS2-DT, ENSG00000166272, MGMT, ENSG00000235010, ENSG00000289568, WT1-AS, WT1, ENSG00000278822, LRRC4C, ENSG00000289990, AP001652.1, ZP1, RPS2P37, LOC124902684, ENSG00000199975, RPS3, SNORD15A, EMSY, ANKRD42-DT, IL18, EI24, ENSG00000255669, ENSG00000255749,
DERA, ENSG00000255892, AC022509.3, AC008083.3, ENSG00000269514, ATF7, ATF7-NPFF, TBC1D30, LINC02454, THAP2, NAV3, METTL25, CCDC59, MIR3652, ISCU, ENSG00000257683, FBXW8, RPL11P5, SLITRK5, MIR4500HG, ENSG00000287330, HNRNPC, ENSG00000270618, ENSG00000258887, LOC112268136,
ENSG00000251363, AL365295.1, RPL21P6, ENSG00000258592, GPR135, ADAM21, SYNJ2BP, SYNJ2BP-COX16, RNU6-240P, ABCD4, TGFB3, FOXN3-AS1, BUB1B, SLC30A4, BLOC1S6, ENSG00000260170, RNA5SP395, ENSG00000288745, CT62, FBXL16, HAGHL, ENSG00000261759, REXO5, ERI2, CDH5,
TAT-AS1, RNU6-208P, AC025284.1, CRISPLD2, ZNF594, AC055811.3, AC087393.2, TAF15, AC015849.2, ODAD4, ASB16, ENSG00000291018, ENSG00000261575, SPOP, MKS1, LOC105371841, SMG8, AC006270.1, ENSG00000271779, ENSG00000289764, FN3KRP, ENSG00000263063, ENSG00000265758, DOK6, FUT5,
ENSG00000196826, ZNF564, NWD1, MRPL34, LSM14A, ENSG00000269811, ENSG00000279971, FFAR2, AC092295.1, ZNF260, EML2-AS1, ISOC2, ZNF542P, HPCAL1, LPIN1, ITSN2, DTNB, GCKR, RTN4, ENSG00000271894, ENSG00000289529, AFTPH, ENSG00000260101, MIR4434, MRPL53,
AFF3, AC010976.1, TBR1, SCN2A, FASTKD1, PDE11A, RNU7-104P, ENSG00000234663, GULP1, AC005540.1, ENSG00000244301, PARD3B, AC007038.2, ENSG00000288732, EFHD1, MKKS, LOC124904963, KIF3B, ENSG00000287850, BPIFA4P, CHD6, LINC01260, KCNK15, LINC00515, CBR3-AS1,
RIPK4, ENSG00000289513, AC006946.3, ENSG00000223831, AC066585.1, MIR1226, HESX1, ENSG00000290077, BOC, GPR156, LRRC58, ENSG00000290001, CDV3, SPTSSB, AC069243.1, LNX1-AS2, MTHFD2L, AC096577.1, CASP6, ELOVL6, INPP4B, AC093840.2, CAPSL, CAPSL-DT, MRPS30,
MRPS30-DT, ENSG00000247993, ATG10, MIR9-2, CSNK1G3, CD14, VTRNA1-2, MIR5197, NUDCD2, FLT4, ENSG00000260239, ALDH5A1, H3C2, AL021918.3, H2AC13, SCAND3, BAK1, ENSG00000246982, RIMS1, IRAK1BP1, AL356776.2, UFL1, KLHL32, DSE, TSPYL1,
GOPC, TPD52L1, CENPW, AKAP7, AL360178.2, AL590867.1, AL139330.1, SYNJ2-IT1, MIOS, ENSG00000272894, SEPTIN7-DT, TRGV11, LOC100996437, ENSG00000222024, AC005050.3, ENSG00000289470, ERICH1, ENSG00000253695, PINX1, SDCBP, PKIA-AS1, AC079209.2, RBIS, CPNE3, ENSG00000261437,
YWHAZ, NSMCE2, ENSG00000280326, RPL7AP47, AL451137.2, FXN, ENSG00000285130, TSTD2, NCBP1, PLPPR1, LPAR1, PSMB7, REPS2, RGN, ENSG00000232412, UTY, ENSG00000289914, CTNNBIP1, KDF1, ENSG00000284623, CTPS1, AL139289.3, C8B, ENSG00000290094, ENSG00000230863,
HS2ST1, PKN2, PLPPR4, H2BC18, S100A1, S100A13, LOC124900449, TAGLN2, PEX19, RNA5SP73, SLC45A3, LINC02869, RNA5SP78, LOC124904546, ADSS2, DDX20P1, ENSG00000289994, ENSG00000289395, ENSG00000227175, AL358780.1, SELENOOLP, PDSS1, ENSG00000279212, ENSG00000226386, ASAH2,
IPMK, MRPL35P2, NODAL, SGPL1, ENSG00000289738, ADK, ZMIZ1, AL157893.2, ATAD1, CFL1P1, COX15, ENSG00000285932, CUTC, ACTR1A, ENSG00000213277, TDRD1, EDRF1, AL158835.2, MUC5B, STIM1-AS1, AC079296.2, ARL14EP, ARL14EP-DT, ENSG00000273677, ENSG00000278045,
AC009656.1, AP002815.1, MOGAT2, MED17, ENSG00000288789, C11orf65, ALG9, AP000936.1, SMIM35, C2CD2L, USP2-AS1, ENSG00000255045, THYN1, ACAD8, ENSG00000256769, ITFG2, ITFG2-AS1, ENSG00000258325, DUSP16, GPRC5A, AC073651.1, ENSG00000255760, ZCRB1, LOC124900322, ENSG00000257985,
TUBA1C, GALNT6, NR4A1, HOXC5, APOF, GNS, ENSG00000288591, YEATS4, AC027288.1, CLLU1, ENSG00000266923, SPPL3, ENSG00000286493, CCDC62, AC131212.1, AL627232.1, PROSER1, RNY3P7, ENSG00000280734, ING1, OR11G2, ZNF219, TOX4, RAB2B, NUBPL,
ENSG00000257155, AL352984.1, CFL2, AL162464.1, RNU6-273P, LOC105370460, ENSG00000259155, ENSG00000289866, AL158801.3, ZFYVE26, ACYP1, TCL1A, OIP5-AS1, CEP152, ENSG00000259700, RSL24D1, ENSG00000259238, ZNF609, ENSG00000242634, FEM1B, AC009269.5, AKAP13, MIR7706, AC108134.2, RSL1D1,
ENSG00000263307, MYLK3, RPGRIP1L, MMP2, CDH15, ENSG00000263300, RNF167, SLC25A11, SPAG7, AC004771.4, AC087500.2, NLRP1, PIGL, TLCD1, UTP6, LIG3, YPEL2, GNA13, AXIN2, AC015802.3, TEPSIN, ESCO1, AC010776.3, ENSG00000276397, CD320,
ENSG00000230310, SNORA68B, FFAR3, CAPNS1, RABAC1, ZNF227, EML2, ZNF160, ENSG00000267265, LINC01376, AC023137.1, MIR559, DOK1, LOXL3, DUXAP1, LOC124900520, GMCL1P2, SULT1C4, AC012442.1, NIFK-AS1, CLASP1, CERS6-AS1, PGAP1, CASP10, INO80D,
RN7SKP38, PLCD4, ASB1, RIN2, AL035420.1, NORAD, PCIF1, AL162458.1, AL132655.2, MIR296, TPD52L2, ENSG00000268858, ENSG00000290226, PCMTD2, ENSG00000159216, CBR3, AP006748.1, PCSEAT, ESS2, ADSL, PHF21B, RPL32, LINC01811, ENSG00000290046, PLXNB1,
RPL29, TWF2-DT, TWF2, SLC25A26, C3orf38, MIR548AB, AMOTL2, DBR1, RPL23AP41, PLSCR1, ERICH6, ERICH6-AS1, AC104411.1, KRT18P34, AC026316.2, ENSG00000229155, AFAP1, AC105445.1, RAP1GDS1, ENSG00000214559, ENSG00000289532, ENSG00000248161, ENSG00000288913, ENSG00000248958, RFPL4AP4,
NR3C2, TRIM60, TRAPPC11, RWDD4, NDUFS6, PRKAA1, ENSG00000288911, ENSG00000177738, RNU6-480P, ARL15, ENSG00000288957, DEPDC1B, ENSG00000287434, ST8SIA4, ENSG00000289912, PAM, SPMIP10, PCDHGA2, AC116312.1, G3BP1, LOC100652758, GMDS-DT, AL445309.1, F13A1, EDN1,
RN7SKP293, C6orf62, ENSG00000234816, H2BC3, H2BC4, H2BC8, H2BC12, H2AC12, MRPS10, TRERF1, LOC124901321, ENSG00000270761, ENSG00000235357, AL132875.2, UBE2J1, EPHA7, RPL21P65, TRAF3IP2, NCOA7, TBPL1, LOC128092253, AHI1, STXBP5-AS1, ACTB, MACC1,
ENSG00000288962, EEPD1, MKLN1, AC009365.4, ENSG00000179420, ENSG00000290761, ENSG00000279223, ESYT2, ENSG00000279271, ENSG00000254064, ADAM28, ENSG00000254034, ENSG00000254314, LYPLA1, ENSG00000224110, MAFA, ZDHHC21, LOC105375992, LOC101927234, ZNF484, MIR6081, GSN, AL360268.2, PTPA, ASB9,
ENSG00000252296, ENSG00000225046, HS6ST2, VAMP3, EIF2S3P1, ARID1A, LINC01778, SNRNP40, RNU5F-1, RNU5E-6P, MIR4422HG, ENSG00000116652, LINC02791, AC092807.3, ZNF644, ENSG00000224093, RNVU1-6, ENSG00000233396, AC239799.2, AL358472.4, RHBG, UFC1, AL596325.2, ODR4, SCARNA18B,
ENSG00000227240, NR5A2, C1orf74, RCOR3, RRP15, CAPN8, PSEN2, AGT, SNORA14B, OR14A16, CAMK1D, MAP3K8, RNU6-1167P, ENSG00000223910, JMJD1C, LINC02671, CFAP70, PPP3CB, PPP3CB-AS1, AC073389.1, ZMIZ1-AS1, GHITM, ACTA2, EXOC6, ENSG00000231188,
SCD, GFRA1, MCMBP, JAKMIP3, DEAF1, TOLLIP, OR51A8P, TP53I11, FAM111A, ENSG00000255115, AP003059.2, RNA5SP347, NPAT, CRYAB, SIK3, TRPC6P5, ENSG00000255342, RNU7-1, ACSM4, ART4, RNU6-1069P, DNM1L, ENSG00000289310, TWF1, TMEM117,
ANO6, RNU6-834P, ENSG00000258284, KRT80, RARG, MIR615, NACA, HSD17B6, TAFA2, SYT1, ENSG00000257956, AC010201.1, LOC105369908, POLR3B, SART3, KNTC1, KMT5A, ENSG00000256343, AL139383.1, TRPC4, ENSG00000287477, SETDB2, TARDBPP2, ENSG00000290963, DIS3,
PIBF1, AL353660.1, ENSG00000275502, NDRG2, AL161668.4, TMEM253, TRAV13-2, NOVA1-DT, AL135878.1, SAV1, ERO1A, TRMT5, SLC38A6, AC005520.5, EML5, LINC00523, MIR654, MIR300, MIR376B, MIR376A2, MIR376A1, SQOR, AC012405.1, RN7SL494P, PRTG,
HACD3, LINC01569, ENSG00000291073, CDR2, CDR2-DT, IRX3, VPS4A, CDYL2, KLHL36, RNU6-430P, NUP88, RPAIN, AC087501.4, AC010761.6, CCL2, RFFL, ENSG00000275613, NME1-NME2, NME1, PPM1D, AC032019.1, CDK3, SEPTIN9, NDUFAF8, CSNK1D,
PSMG2, AC027449.1, ENSG00000265750, DAZAP1, ZNF709, ENSG00000269755, PGLYRP2, CLEC4OP, ENSG00000226510, SERTAD1, AC010271.2, ZNF784, LINC01871, TOGARAM2, VIT, ENSG00000212978, DEMA1, XPO1, TGOLN2, ENSG00000290110, VAMP5, AC005040.2, GCC2-AS1, ENSG00000265451, RNU4ATAC,
ENSG00000213160, DLX1, ENSG00000213148, CHRNA1, LINC01116, LINC01117, AC079305.1, AGPS-DT, SNORD70B, NGEF, LOC101928881, DUSP28, ENSG00000202260, KAT14, AL121772.2, MIR3193, BPIFB2, KCNB1, SNAI1, RPL29P35, RNU6-426P, KRTAP20-4, ENSG00000237864, LOC128092249, SDF2L1,
AP000553.3, RNU6-331P, ENSG00000236054, RAD18, CNOT10, TMF1, ENSG00000242911, FILIP1L, TFG, PCCB, SLC25A36, WWTR1-AS1, WWTR1, ENSG00000278234, BCHE, SEC62, FHL1P1, TMEM212, TMEM207, RNF4, AC025539.1, C1QTNF7, MIR548AG1, BBS12, ENSG00000224786,
AC078850.2, JADE1, OTUD4, AC092435.1, GPM6A, ENSG00000286256, FBXL7, PURPL, NIPBL-DT, SNORD72, ANKRD55-AS1, ANKRD31, ZBED3-AS1, NR2F1-AS1, YTHDC2, DMXL1, SNX24, C5orf63, ENSG00000279446, ENSG00000280104, PITX1-AS1, GRIA1, HMMR, ENSG00000253348, GMDS,
FAM50B, AL157373.2, LINC02828, ENSG00000288851, H3C7, ENSG00000237775, LINC01016, AL034374.1, ENSG00000287294, ENSG00000289081, LAMA4, LINC02541, REPS1, ENSG00000236591, HOXA-AS3, PDE1C, ENSG00000289015, EIF4H, EIF4EP4, CACNA2D1, TMBIM7P, ATXN7L1, ENSG00000273571, AC004594.1, INSIG1-DT,
DEFA4, MIR3926-1, AC015468.3, RPL36AP32, ENSG00000254086, LOC105375851, ENSG00000287301, ENSG00000254119, RNA5SP272, OTUD6B, OTUD6B-AS1, DPY19L4, LINC02845, MIR30B, ENSG00000237553, PDCD1LG2, RPS6, ZFP37, AL138895.1, LHX2-AS1, FIBCD1, NDP, CFP, ENSG00000283743, PFKFB1
